Organism: Homo sapiens
Source: ChEA3 tissue library, circulatory
Content: genes co-expressed with the factor in samples of this tissue

Co-expressed genes (300):
NFAT5, UBN2, ZNF445, ADAM32, PCDHA4, KLRD1, EYS, ZBTB44, ZDHHC15, NXNL2, KCNJ13, SPATA6L, GLB1L3, POU5F2, TRAPPC3L, DDHD1, ASB4, LHFPL5, ACSM2A, MTRFR, ZNF529, ZNF264, BLOC1S6, SZT2, LPP,
USF3, RPAP2, DGKH, ATP10B, B4GALNT2, FAM241A, SFT2D2, ZBTB25, AGO3, ZNF37A, KCNV1, TRIM33, CCDC125, EPPIN, TPH2, FGF13, PHC3, NOPCHAP1, CYB5R5, ASPA, ARID1B, XRCC2, CYP46A1, PHIP, RP11-646I6.3,
SCART1, INO80D, LRRTM2, OMG, SERPINA10, AC092881.1, ZNF431, BMS1P1, RP11-455G16.1, ARID2, KMT2C, TET2, HTN1, RP11-157K17.5, ANKLE1, CTD-2311M21.2, PDE6A, CD180, MBD5, RDH16, ERVW-1, DENND6A, HAPSTR1, BRWD1, STARD9,
CDKL5, BAZ2B, IGFL4, ODF2L, LRCH3, AP002962.1, KLF8, CCDC169, CYSLTR1, CTD-2554C21.2, OPHN1, C4BPB, ZNF8, AKR1B15, ZNF347, HELB, STK33, CFAP69, CCDC30, LNPEP, ZNF506, SYN3, MKLN1, SMAD2, ZNF233,
MIPOL1, ATXN7, EFHC1, ATAD2B, RP11-749H20.3, ANKRD20A19P, CCDC122, LRIG2, ZC3H11D, KANSL1L, TEX35, RP11-226E21.4, GADL1, PGBD2, RP11-504P24.3, TMC2, NUFIP2, ZNF37BP, KIAA0825, ZNF280D, DELEC1, TAOK1, NPAP1, AL023806.1, ZNF480,
RBM12B, ORC4, EFCAB13, LCLAT1, GPR155, GOLGA2P5, PFN1P2, SMG1, N4BP2L2, NEDD4, CLN5, CCDC171, TIGD1, ATP9B, CYB5R4, TMEM45A, WDPCP, APOL4, ABO, DIP2C-AS1, KPNA5, AAK1, RP11-484L7.2, SHPRH, C4orf36,
OLA1P3, PIAS1, RP11-153M7.3, NUDT16L2P, ZNF562, MUC20, B3GAT1, VNN3P, TAC4, NHLRC2, IFNW1, ZNF680, AC073333.1, CFL1P1, GALR1, USP49, INTU, PTBP2, FAM47E, DPY19L2P2, UTS2B, ZNF154, CC2D2B, RGMA, CTDSPL2,
SYT15, KDM7A, ZNF670-ZNF695, SHISA9, POC1B, UNC80, PDS5B, RCOR3, ZMYM2, RP11-453N18.1, MMS22L, GRIA1, KRABD5, KIAA1328, HMBOX1, ZNF708, ZBTB37, ZNF587, SLC35A3, UBXN7, L2HGDH, DYNAP, ASB3, AP3B2, ZNF471,
ZSCAN30, ZBTB20, QKI, SCAI, PLEKHA1, FRK, TMEM236, RP11-33B1.1, CFLAR, NR2C2, ZNF791, OTULIN, FOXN3, ZNF546, CD38, FBXL20, ADCY2, SMAD4, PTEN, ZEB2, EFCAB6, ZNRF2, AC008072.1, RP11-307A17.2, NTRK3,
HACE1, CREBZF, RPL23AP23, ZNF224, REL, TEX9, FTO, ALG10B, SSBP2, CLMN, TBL1XR1, LINC02898, RP5-1021I20.4, CCDC148, RPS4XP5, TTC34, RP11-386I23.1, PARP15, TTBK2, PTAR1, TCEANC2, TMEM212, POLR1HASP, SPATA6, EIF4E3,
FAM221A, ZFP14, CAPS2, HIPK3, SLC25A36, HELZ, XRN1, GAB1, NFIA, SYCP1, FAM228B, RREB1, PUS7L, AC024560.3, MGAT4C, CA5B, KIAA2012, ZNF440, PRDM5, SULT1C5P, ANKRD36BP2, ACSBG1, GARNL3, SPTLC3, AP000769.1,
FCRL5, ARIH1, IQCF3, RP11-47I22.4, CYP4F11, TMEM182, STK3, CATSPER2, HOOK3, ADGRL3, SCAF11, PPM1A, CNTNAP2, POTEC, RASEF, UGT1A7, ZNF788P, RP11-9J18.1, FAM135A, MBTD1, SOX5, ZNF780B, PCNX1, MORC4, PPP1CB

Transcription factor: POU2F1 (POU class 2 homeobox 1)
